Organism: Canis lupus familiaris
Source: Gene Ontology annotations
Aspect: biological process
Evidence codes: IEA electronic annotation

Genes annotated directly (1):
- HDAC6 (histone deacetylase 6): involved in, IEA

Further genes annotated to more specific terms (54):
ATXN7, CAMSAP1, MAP4, FLII, SVIL, CLASP1, ADD1, TMOD3, SPTBN2, UBQLN4, CAPZB, PLEKHH2, CLASP2, ADD3, RUBCN, AVIL, TMEM39A, SCAF8, ADD2, TMOD4, MAP2, KATNB1, VILL, SPTBN1, APC2,
NAV3, CLEC16A, SPTB, TWF1, LOC612266, BMERB1, TPX2, CAPZA2, PHF23, CAMSAP2, CAMSAP3, TTBK2, SCAF4, APC, MAPT, LMOD1, GSN, ARHGEF2, TMOD1, LMOD3, STMN2, CAPZA3, TWF2, LIMA1, SCIN,
CKAP2, CAPG, VIL1, LMOD2

GO term: negative regulation of protein-containing complex disassembly
Any process that stops, prevents, or reduces the frequency, rate or extent of protein complex disassembly, the disaggregation of a protein complex into its constituent components.
Identifier: GO:0043242
Synonyms: down regulation of protein complex disassembly; down-regulation of protein complex disassembly; downregulation of protein complex disassembly
Parent terms: is a regulation of protein-containing complex disassembly; is a negative regulation of cellular component organization
Regulates: negatively regulates protein-containing complex disassembly
Child terms with annotated genes: negative regulation of termination of DNA-templated transcription (2); negative regulation of autophagosome maturation (5); negative regulation of protein depolymerization (47)
